GO term: seryl-tRNA aminoacylation
Species: Escherichia coli K-12
Database: Gene Ontology annotations
Description: The process of coupling serine to seryl-tRNA, catalyzed by seryl-tRNA synthetase. The seryl-tRNA synthetase is a class-II synthetase. The activated amino acid is transferred to the 3'-OH group of a serine-accetping tRNA.
Identifier: GO:0006434
Parent terms: is a tRNA aminoacylation for protein translation
Aspect: biological process
Evidence codes: IBA biological aspect of ancestor; IDA direct assay; IEA electronic annotation

Genes annotated directly (1):
- serS (serine--tRNA ligase): acts upstream of or within, IDA PMID:4906848 | involved in, IDA PMID:7537870; IEA; IBA
